Pathway: p38 signaling mediated by MAPKAP kinases
Species: Mus musculus
Database: NCI-Nature Pathway Interaction Database, Enrichment Map gene sets
Note: members projected from human orthologs

Genes (20):
- Ywhae (tyrosine 3-monooxygenase/tryptophan 5-monooxygenase activation protein, epsilon polypeptide)
- Mapk11 (mitogen-activated protein kinase 11)
- Hspb1 (heat shock protein family B (small) member 1)
- Mapkapk3 (mitogen-activated protein kinase-activated protein kinase 3)
- Lsp1 (lymphocyte specific 1)
- Ywhag (tyrosine 3-monooxygenase/tryptophan 5-monooxygenase activation protein, gamma polypeptide)
- Srf (serum response factor)
- Th (tyrosine hydroxylase)
- Creb1 (cAMP responsive element binding protein 1)
- Etv1 (ets variant 1)
- Tcf3 (transcription factor 3)
- Ywhah (tyrosine 3-monooxygenase/tryptophan 5-monooxygenase activation protein, eta polypeptide)
- Mapkapk2 (MAP kinase-activated protein kinase 2)
- Sfn (stratifin)
- Ywhaz (tyrosine 3-monooxygenase/tryptophan 5-monooxygenase activation protein, zeta polypeptide)
- Raf1 (Raf1 proto-oncogene, serine/threonine kinase)
- Ywhab (tyrosine 3-monooxygenase/tryptophan 5-monooxygenase activation protein, beta polypeptide)
- Mapk14 (mitogen-activated protein kinase 14)
- Cdc25b (cell division cycle 25B)
- Tsc2 (TSC complex subunit 2)
